Organism: Drosophila melanogaster
Source: Gene Ontology annotations
Aspect: biological process
Evidence codes: IMP mutant phenotype

Genes annotated directly (1):
- Doc1 (Dorsocross1): involved in, IMP PMID:14732398

GO term: determination of wing disc primordium
Allocation of embryonic cells to the wing disc founder populations, groups of cells that are committed to contribute to the formation of a wing imaginal disc.
Identifier: GO:0035294
Parent terms: is a determination of imaginal disc primordium; is a wing disc development
